Organism: Homo sapiens
Source: Gene Ontology annotations
Aspect: cellular component
Evidence codes: EXP inferred from experiment; IBA biological aspect of ancestor; IDA direct assay; IEA electronic annotation; ISS sequence or structural similarity

Genes annotated directly (74):
- APOE (apolipoprotein E): located in, IDA PMID:26387950
- ATP1A1 (ATPase Na+/K+ transporting subunit alpha 1): located in, EXP PMID:17081065; IEA
- ATP6V0A1 (ATPase H+ transporting V0 subunit a1): located in, EXP PMID:12643545; EXP PMID:17081065; IEA
- ATP6V1B2 (ATPase H+ transporting V1 subunit B2): located in, EXP PMID:12643545; IEA
- ATP6V1G2 (ATPase H+ transporting V1 subunit G2): located in, EXP PMID:17081065; IEA
- BACE2 (beta-secretase 2): located in, EXP PMID:23754390; IEA
- BSG (basigin (Ok blood group)): located in, EXP PMID:17081065; IEA
- CALU (calumenin): located in, EXP PMID:12643545; IEA
- CAPG (capping actin protein, gelsolin like): located in, EXP PMID:17081065; IEA
- CCT4 (chaperonin containing TCP1 subunit 4): located in, EXP PMID:17081065; IEA
- CD63 (CD63 molecule): located in, EXP PMID:21962903; IEA
- CTNS (cystinosin, lysosomal cystine transporter): located in, IDA PMID:22649030
- CTSB (cathepsin B): located in, EXP PMID:17081065; IEA
- DCT (dopachrome tautomerase): is active in, IBA | located in, ISS; IEA
- DNAJC5 (DnaJ heat shock protein family (Hsp40) member C5): located in, EXP PMID:17081065; IEA
- FLOT1 (flotillin 1): located in, EXP PMID:17081065; IEA
- GANAB (glucosidase II alpha subunit): located in, EXP PMID:17081065; IEA
- GCHFR (GTP cyclohydrolase I feedback regulator): located in, IDA PMID:16778797
- GGH (gamma-glutamyl hydrolase): located in, EXP PMID:12643545; IEA
- GPR143 (G protein-coupled receptor 143): located in, IDA PMID:10471510
- HPS4 (HPS4 biogenesis of lysosomal organelles complex 3 subunit 2): located in, IDA PMID:12663659
- HSP90AA1 (heat shock protein 90 alpha family class A member 1): located in, EXP PMID:17081065; IEA
- HSP90AB1 (heat shock protein 90 alpha family class B member 1): located in, EXP PMID:17081065; IEA
- HSP90B1 (heat shock protein 90 beta family member 1): located in, EXP PMID:12643545; EXP PMID:17081065; IEA
- HSPA5 (heat shock protein family A (Hsp70) member 5): located in, EXP PMID:12643545; IEA
- HSPA8 (heat shock protein family A (Hsp70) member 8): located in, EXP PMID:17081065; IEA
- ITGB1 (integrin subunit beta 1): located in, EXP PMID:17081065; IEA
- ITGB3 (integrin subunit beta 3): located in, IDA PMID:15466936; IEA
- MFSD12 (major facilitator superfamily domain containing 12): located in, IDA PMID:33208952
- MLANA (melan-A): is active in, IBA | located in, IDA PMID:15695812; IEA
- MMP14 (matrix metallopeptidase 14): located in, EXP PMID:17081065; IEA
- MREG (melanoregulin): is active in, IBA | located in, IEA
- MYO5A (myosin VA): located in, IDA PMID:11980908
- OCA2 (OCA2 melanosomal transmembrane protein): is active in, IEA
- PDCD6IP (programmed cell death 6 interacting protein): located in, EXP PMID:17081065; IEA
- PDIA3 (protein disulfide isomerase family A member 3): located in, EXP PMID:12643545; EXP PMID:17081065; IEA
- PDIA4 (protein disulfide isomerase family A member 4): located in, EXP PMID:17081065; IEA
- PDIA6 (protein disulfide isomerase family A member 6): located in, EXP PMID:12643545; EXP PMID:17081065; IEA
- PMEL (premelanosome protein): is active in, IBA | located in, EXP PMID:11694580; EXP PMID:12643545; EXP PMID:15096515; IDA PMID:15695812; 5 more
- PPIB (peptidylprolyl isomerase B): located in, EXP PMID:17081065; IEA
- RAB17 (RAB17, member RAS oncogene family): located in, ISS; IEA
- RAB1A (RAB1A, member RAS oncogene family): located in, ISS; IEA
- RAB27A (RAB27A, member RAS oncogene family): is active in, IBA | located in, IDA PMID:11266474; IDA PMID:11980908; EXP PMID:12643545; EXP PMID:17081065; 1 more
- RAB27B (RAB27B, member RAS oncogene family): is active in, IBA | located in, IDA (part of dendrite) PMID:15357836
- RAB2A (RAB2A, member RAS oncogene family): located in, EXP PMID:17081065; IEA
- RAB32 (RAB32, member RAS oncogene family): is active in, IBA | located in, IDA PMID:22511774; ISS; IEA
- RAB35 (RAB35, member RAS oncogene family): located in, EXP PMID:17081065; IEA
- RAB38 (RAB38, member RAS oncogene family): is active in, IBA | located in, EXP PMID:12643545; IDA PMID:22511774; IEA
- RAB5A (RAB5A, member RAS oncogene family): located in, EXP PMID:17081065; IEA
- RAB5B (RAB5B, member RAS oncogene family): located in, EXP PMID:17081065; IEA
- RAB5C (RAB5C, member RAS oncogene family): located in, EXP PMID:17081065; IEA
- RAB9A (RAB9A, member RAS oncogene family): located in, ISS; IEA
- RAC1 (Rac family small GTPase 1): located in, EXP PMID:17081065; EXP PMID:19948726; IEA
- RAN (RAN, member RAS oncogene family): located in, EXP PMID:17081065; IEA
- RPN1 (ribophorin I): located in, EXP PMID:12643545; EXP PMID:17081065; IEA
- SDCBP (syndecan binding protein): located in, EXP PMID:12643545; EXP PMID:17081065; IEA
- SEC22B (SEC22 homolog B, vesicle trafficking protein): located in, EXP PMID:17081065; IEA
- SGSM2 (small G protein signaling modulator 2): located in, IDA PMID:26620560; IEA
- SLC24A5 (solute carrier family 24 member 5): located in, EXP PMID:17081065; IEA
- SLC2A1 (solute carrier family 2 member 1): located in, EXP PMID:17081065; IEA
- SLC3A2 (solute carrier family 3 member 2): located in, EXP PMID:17081065; IEA
- SND1 (staphylococcal nuclease and tudor domain containing 1): located in, EXP PMID:17081065; IEA
- STOM (stomatin): located in, EXP PMID:12643545; EXP PMID:17081065; IEA
- SYNGR1 (synaptogyrin 1): located in, EXP PMID:17081065; IEA
- SYTL1 (synaptotagmin like 1): located in, ISS
- SYTL2 (synaptotagmin like 2): located in, ISS
- TFRC (transferrin receptor): located in, EXP PMID:17081065; IEA
- TMED10 (transmembrane p24 trafficking protein 10): located in, EXP PMID:17081065; IEA
- TMEM33 (transmembrane protein 33): located in, IDA PMID:17081065; IEA
- TPP1 (tripeptidyl peptidase 1): located in, EXP PMID:12643545; IEA
- TYR (tyrosinase): is active in, IBA | located in, ISS; IEA
- TYRP1 (tyrosinase related protein 1): is active in, IBA | located in, ISS; IEA
- YWHAE (tyrosine 3-monooxygenase/tryptophan 5-monooxygenase activation protein epsilon): located in, EXP PMID:12042314; EXP PMID:17081065; IEA
- YWHAZ (tyrosine 3-monooxygenase/tryptophan 5-monooxygenase activation protein zeta): located in, EXP PMID:17081065; IEA

Genes annotated directly: located in, IEA (28):
- AHCY (adenosylhomocysteinase)
- ANKRD27 (ankyrin repeat domain 27)
- ANXA11 (annexin A11)
- ANXA2 (annexin A2)
- ANXA2P2 (annexin A2 pseudogene 2)
- ANXA6 (annexin A6)
- ATP1B3 (ATPase Na+/K+ transporting subunit beta 3)
- CLTC (clathrin heavy chain)
- CNP (2',3'-cyclic nucleotide 3' phosphodiesterase)
- CTSD (cathepsin D)
- ERP29 (endoplasmic reticulum protein 29)
- FASN (fatty acid synthase)
- GNA13 (G protein subunit alpha 13)
- HSP90AB3P (heat shock protein 90 alpha family class B member 3, pseudogene)
- LAMP1 (lysosome associated membrane protein 1)
- MYH11 (myosin heavy chain 11)
- MYO7A (myosin VIIA)
- MYRIP (myosin VIIA and Rab interacting protein)
- NAP1L1 (nucleosome assembly protein 1 like 1)
- NCSTN (nicastrin)
- P4HB (prolyl 4-hydroxylase subunit beta)
- PRDX1 (peroxiredoxin 1)
- SERPINF1 (serpin family F member 1)
- SLC1A5 (solute carrier family 1 member 5)
- STX3 (syntaxin 3)
- SYPL1 (synaptophysin like 1)
- TRPV2 (transient receptor potential cation channel subfamily V member 2)
- YWHAB (tyrosine 3-monooxygenase/tryptophan 5-monooxygenase activation protein beta)

Further genes annotated to more specific terms (10):
ABCB6 ATP7A CANX DTNBP1 GPNMB RAB7A SLC1A4 SLC45A2 TH TPCN2

GO term: melanosome
A tissue-specific, membrane-bounded cytoplasmic organelle within which melanin pigments are synthesized and stored. Melanosomes are synthesized in melanocyte cells.
Identifier: GO:0042470
Parent terms: is a pigment granule
Child terms with annotated genes: melanosome membrane (24)
